microRNA set: GAGCGCC
Species: Mus musculus
Database: miEAA, miRBase Seed family mature

microRNAs (1):
mmu-miR-339-3p
